GOMF_INOSITOL_1_3_4_5_TETRAKISPHOSPHATE_5_PHOSPHATASE_ACTIVITY
Mus musculus, MSigDB 2026.2.Mm, GO molecular function

inositol-1,3,4,5-tetrakisphosphate 5-phosphatase activity

Exact source: GO:0052659

Members (7):
- Inpp5a (inositol polyphosphate-5-phosphatase A)
- Inpp5d (inositol polyphosphate-5-phosphatase D)
- Inpp5j (inositol polyphosphate 5-phosphatase J)
- Inpp5k (inositol polyphosphate 5-phosphatase K)
- Ocrl (OCRL, inositol polyphosphate-5-phosphatase)
- Synj1 (synaptojanin 1)
- Synj2 (synaptojanin 2)
